Astrocytes, Retina
Danio rerio, singleCellBase

Papers: Gene regulatory networks controlling vertebrate retinal regeneration
Tissue: Retina

Markers, PMID 33004674 (5):
- igf2b (insulin like growth factor 2b)
- pax2b (paired box 2b)
- igf2a (insulin like growth factor 2a)
- s100b (S100 calcium binding protein, beta (neural))
- pax2a (paired box 2a)
